EIF2S2 (Homo sapiens): relations recorded in MSigDB transcription factor motif sets

EIF2S2 has its expression controlled by NRF1; SP1.